# hsa-miR-182

Organism: Homo sapiens
Source: miRecords validated targets

Validated targets (4):
- RARG (retinoic acid receptor gamma): PMID 19782699
- IGF-IR: PMID 19502786
- ADCY6 (adenylate cyclase 6): PMID 17597072
- MITF (melanocyte inducing transcription factor): PMID 17597072
